PMC4608010-srep15184-s2.xls-Yes 63vs72-PROBE YES1
Homo sapiens, Enrichr library Rummagene kinases

Study: PMC4608010
Set type: gene sets mined from supplementary tables of open-access papers
Resource: https://rummagene.com/

Genes (53):
- AIFM2 (AIF family member 2, ferroptosis suppressor)
- ALG12 (ALG12 alpha-1,6-mannosyltransferase)
- ANKRD1 (ankyrin repeat domain 1)
- ARNT2 (aryl hydrocarbon receptor nuclear translocator 2)
- ASPH (aspartate beta-hydroxylase)
- ATXN10 (ataxin 10)
- B3GALNT1 (beta-1,3-N-acetylgalactosaminyltransferase 1 (Globoside blood group))
- BRD1 (bromodomain containing 1)
- CA12 (carbonic anhydrase 12)
- CALD1 (caldesmon 1)
- CD34 (CD34 molecule)
- CEMIP2 (cell migration inducing hyaluronidase 2)
- CERK (ceramide kinase)
- CHRDL1 (chordin like 1)
- CHST3 (carbohydrate sulfotransferase 3)
- COL4A5 (collagen type IV alpha 5 chain)
- CRELD2 (CRELD disulfide isomerase 2)
- DDAH1 (dimethylarginine dimethylaminohydrolase 1)
- DNAJB4 (DnaJ heat shock protein family (Hsp40) member B4)
- DNAJB9 (DnaJ heat shock protein family (Hsp40) member B9)
- EFEMP1 (EGF-like fibulin extracellular matrix protein 1)
- FHL1 (four and a half LIM domains 1)
- FNDC3B (fibronectin type III domain containing 3B)
- FSTL1 (follistatin like 1)
- GRAMD2B (GRAM domain containing 2B)
- GRK5 (G protein-coupled receptor kinase 5)
- HOXB7 (homeobox B7)
- INSIG2 (insulin induced gene 2)
- KIAA0930 (KIAA0930)
- LGALS8 (galectin 8)
- LIMCH1 (LIM and calponin homology domains 1)
- LRRC42 (leucine rich repeat containing 42)
- LTBP1 (latent transforming growth factor beta binding protein 1)
- MAPK11 (mitogen-activated protein kinase 11)
- N4BP2L2 (NEDD4 binding protein 2 like 2)
- PACSIN2 (protein kinase C and casein kinase substrate in neurons 2)
- PDGFRL (platelet derived growth factor receptor like)
- PLPP3 (phospholipid phosphatase 3)
- PMP22 (peripheral myelin protein 22)
- PPP2R2D (protein phosphatase 2 regulatory subunit Bdelta)
- QKI (QKI, KH domain containing RNA binding)
- RAB11FIP2 (RAB11 family interacting protein 2)
- RC3H2 (ring finger and CCCH-type domains 2)
- REEP3 (receptor accessory protein 3)
- RRP15 (ribosomal RNA processing 15 homolog)
- SAP30L (SAP30 like)
- SLC33A1 (solute carrier family 33 member 1)
- SLC7A11 (solute carrier family 7 member 11)
- TAF1B (TATA-box binding protein associated factor, RNA polymerase I subunit B)
- TCEA2 (transcription elongation factor A2)
- TCIM (transcriptional and immune response regulator)
- UAP1L1 (UDP-N-acetylglucosamine pyrophosphorylase 1 like 1)
- WASF3 (WASP family member 3)
